PPM1L
Homo sapiens, Harmonizome dataset DEPOD Substrates of Phosphatases

protein phosphatase, Mg2+/Mn2+ dependent, 1L. PPM1L, or PP2CE, belongs to the PP2C group of serine/threonine phosphatases, which are distinguished from other phosphatases by their structure, absolute requirement for Mg(2+) or Mn(2+), and insensitivity to okadaic acid. PP2Cs regulate stress-activated protein kinase (SAPK; see MIM 601158) signaling cascades that respond to extracellular stimuli (Jin et al., 2004 [PubMed 15560375]).[supplied by OMIM, Apr 2008] (NCBI Entrez Gene Database, 151742)

Link: http://www.koehn.embl.de/depod/showp.php?gene=PPM1L
Set type: phosphatase
Association: substrate-phosphatase associations from curation of literature and protein informatics databases
Measurement: association by data aggregation

Genes (3):
- CERT1 (ceramide transporter 1)
- MAP3K5 (mitogen-activated protein kinase kinase kinase 5)
- MAP3K7 (mitogen-activated protein kinase kinase kinase 7)
